lip disease
Mus musculus, Alliance of Genome Resources disease annotations

A mouth disease located in the lip.

Identifier: DOID:9297
Synonyms: disease of lips; lip diseases
Parent terms: is a mouth disease
Child terms with annotated genes: orofacial cleft (71); cheilitis (13); Lip Neoplasms (1); cleft lip (26); stomatitis (31)
Evidence codes: IEA electronic annotation

Associated genes (2):
- Trp53 (transformation related protein 53): marker via orthology, IEA based on TP53 (Hsa)
- Cdkn1a (cyclin dependent kinase inhibitor 1A): marker via orthology, IEA based on CDKN1A (Hsa)

Further genes annotated to more specific terms (98):
- Acss2 (acyl-CoA synthetase short-chain family member 2)
- Acvr1 (activin A receptor, type 1)
- Alx1 (ALX homeobox 1)
- Amotl1 (angiomotin-like 1)
- Arhgap29 (Rho GTPase activating protein 29)
- Axin2 (axin 2)
- b2b1470Clo
- b2b1594Clo
- B3glct (beta-3-glucosyltransferase)
- Bmp4 (bone morphogenetic protein 4)
- Capzb (capping actin protein of muscle Z-line subunit beta)
- Cast (calpastatin)
- Cat (catalase)
- Cdc42 (cell division cycle 42)
- Cdh1 (cadherin 1)
- Chuk (conserved helix-loop-helix ubiquitous kinase)
- Clu (clusterin)
- Col11a2 (collagen, type XI, alpha 2)
- Col2a1 (collagen, type II, alpha 1)
- Colec11 (collectin sub-family member 11)
- Crispld2 (cysteine-rich secretory protein LCCL domain containing 2)
- Ctnnd1 (catenin delta 1)
- Cyb5a (cytochrome b5 type A (microsomal))
- Dlx4 (distal-less homeobox 4)
- Fgf1 (fibroblast growth factor 1)
- Fgfr1 (fibroblast growth factor receptor 1)
- Flnb (filamin, beta)
- Foxe1 (forkhead box E1)
- Gdf6 (growth differentiation factor 6)
- Golgb1 (golgin B1)
- Grhl3 (grainyhead like transcription factor 3)
- Gstm1 (glutathione S-transferase, mu 1)
- Gstm2 (glutathione S-transferase, mu 2)
- Gstm3 (glutathione S-transferase, mu 3)
- Gstm6 (glutathione S-transferase, mu 6)
- Gstt1 (glutathione S-transferase, theta 1)
- H2-Ab1 (histocompatibility 2, class II antigen A, beta 1)
- H2-D1 (histocompatibility 2, D region locus 1)
- H2-K1 (histocompatibility 2, K1, K region)
- H2-L (histocompatibility 2, D region locus L)
- H2-M10.1 (histocompatibility 2, M region locus 10.1)
- H2-M10.2 (histocompatibility 2, M region locus 10.2)
- H2-M10.4 (histocompatibility 2, M region locus 10.4)
- H2-M2 (histocompatibility 2, M region locus 2)
- H2-M3 (histocompatibility 2, M region locus 3)
- H2-Q1 (histocompatibility 2, Q region locus 1)
- H2-Q10 (histocompatibility 2, Q region locus 10)
- H2-Q2 (histocompatibility 2, Q region locus 2)
- H2-Q4 (histocompatibility 2, Q region locus 4)
- H2-Q6 (histocompatibility 2, Q region locus 6)
- H2-Q7 (histocompatibility 2, Q region locus 7)
- H2-Q8 (histocompatibility 2, Q region locus 8)
- H2-T23 (histocompatibility 2, T region locus 23)
- Hfe (homeostatic iron regulator)
- Hoxa2 (homeobox A2)
- Hspd1 (heat shock protein 1 (chaperonin))
- Il10 (interleukin 10)
- Irf6 (interferon regulatory factor 6)
- Kdm1a (lysine (K)-specific demethylase 1A)
- Kif7 (kinesin family member 7)
- Loxhd1 (lipoxygenase homology domains 1)
- Lrrc32 (leucine rich repeat containing 32)
- Mapre2 (microtubule-associated protein, RP/EB family, member 2)
- Meis2 (Meis homeobox 2)
- Mid1 (midline 1)
- Msx1 (msh homeobox 1)
- Mthfd1 (methylenetetrahydrofolate dehydrogenase (NADP+ dependent), methenyltetrahydrofolate cyclohydrolase, formyltetrahydrofolate synthase)
- Mthfr (methylenetetrahydrofolate reductase)
- Myh9 (myosin, heavy polypeptide 9, non-muscle)
- Nectin1 (nectin cell adhesion molecule 1)
- Nedd4l (neural precursor cell expressed, developmentally down-regulated gene 4-like)
- Nfkbiz (nuclear factor of kappa light polypeptide gene enhancer in B cells inhibitor, zeta)
- Nog (noggin)
- Phyh (phytanoyl-CoA hydroxylase)
- Piezo2 (piezo-type mechanosensitive ion channel component 2)
- Pomt1 (protein-O-mannosyltransferase 1)
- Prmt1 (protein arginine N-methyltransferase 1)
- Ripk4 (receptor-interacting serine-threonine kinase 4)
- Ror2 (receptor tyrosine kinase-like orphan receptor 2)
- Satb2 (special AT-rich sequence binding protein 2)
- Sdc2 (syndecan 2)
- Six2 (sine oculis-related homeobox 2)
- Slc19a1 (solute carrier family 19 (folate transporter), member 1)
- Specc1l (sperm antigen with calponin homology and coiled-coil domains 1-like)
- Stac3 (SH3 and cysteine rich domain 3)
- Sumo1 (small ubiquitin-like modifier 1)
- Tbx22 (T-box 22)
- Tfap2a (transcription factor AP-2, alpha)
- Tgfb1 (transforming growth factor, beta 1)
- Tgfbr2 (transforming growth factor, beta receptor II)
- Tnf (tumor necrosis factor)
- Tox3 (TOX high mobility group box family member 3)
- Trim67 (tripartite motif-containing 67)
- Trim9 (tripartite motif-containing 9)
- Trp63 (transformation related protein 63)
- Tubb5 (tubulin, beta 5 class I)
- Ufd1 (ubiquitin recognition factor in ER-associated degradation 1)
- Yap1 (yes-associated protein 1)
